Disease: Learning Disturbance
Species: Homo sapiens
Database: DisGeNET, curated associations
UMLS: C0751263
Class: Mental or Behavioral Dysfunction

Associated genes (29):
- ACHE (acetylcholinesterase (Yt blood group)): score 0.30; CTD; 1 papers
- APOD (apolipoprotein D): score 0.30; CTD; 1 papers
- APP (amyloid beta precursor protein): score 0.30; CTD; 8 papers
- BCL2 (BCL2 apoptosis regulator): score 0.30; CTD; 1 papers
- GRIA1 (glutamate ionotropic receptor AMPA type subunit 1): score 0.30; CTD; 1 papers
- HMOX1 (heme oxygenase 1): score 0.30; CTD; 1 papers
- HTR1A (5-hydroxytryptamine receptor 1A): score 0.30; CTD; 1 papers
- HTR7 (5-hydroxytryptamine receptor 7): score 0.30; CTD; 1 papers
- IL1B (interleukin 1 beta): score 0.30; CTD; 1 papers
- IL1RN (interleukin 1 receptor antagonist): score 0.30; CTD; 1 papers
- MAPT (microtubule associated protein tau): score 0.30; CTD; 2 papers
- MECP2 (methyl-CpG binding protein 2): score 0.30; CTD; 1 papers
- NF1 (neurofibromin 1): score 0.30; CTD; 1 papers
- PRKN (parkin RBR E3 ubiquitin protein ligase): score 0.30; CTD; 1 papers
- PDE1B (phosphodiesterase 1B): score 0.30; CTD; 1 papers
- PNOC (prepronociceptin): score 0.30; CTD; 1 papers
- POR (cytochrome p450 oxidoreductase): score 0.30; CTD; 1 papers
- PSEN1 (presenilin 1): score 0.30; CTD; 1 papers
- SYP (synaptophysin): score 0.30; CTD; 1 papers
- TH (tyrosine hydroxylase): score 0.30; CTD; 2 papers
- TLR4 (toll like receptor 4): score 0.30; CTD; 1 papers
- TRH (thyrotropin releasing hormone): score 0.30; CTD; 1 papers
- VEGFA (vascular endothelial growth factor A): score 0.30; CTD; 1 papers
- KL (klotho): score 0.30; CTD; 1 papers
- SIGMAR1 (sigma receptor chaperone 1): score 0.30; CTD; 1 papers
- MICU1 (mitochondrial calcium uptake 1): score 0.30; CTD; 1 papers
- SLC17A7 (solute carrier family 17 member 7): score 0.30; CTD; 1 papers
- SLC17A6 (solute carrier family 17 member 6): score 0.30; CTD; 1 papers
- CAMKMT (calmodulin-lysine N-methyltransferase): score 0.30; CTD; 1 papers
